Organism: Schizosaccharomyces pombe
Source: PomBase single-locus phenotype annotations

Genes whose perturbation gives this phenotype (1):
- tsc2 (Rheb GAP, tuberin Tsc2): tsc2delta (deletion, cell growth assay) PMID:17179073

Phenotype: sensitive to canavanine and rapamycin
A phenotype observed in the vegetative growth phase of the life cycle in which cells show increased sensitivity to a combination of canavanine and rapamycin. Cells stop growing (and may die) at concentrations of canavanine and rapamycin that allows wild type cells to grow.
Identifier: FYPO:0005078
Synonyms: hypersensitive to canavanine and rapamycin; sensitive to canavanine and rapamycin during vegetative growth; sensitive to canavanine and rapamycin in combination
Parent terms: is a increased sensitivity to chemical during vegetative growth
